Organism: Homo sapiens
Source: Harmonizome dataset GeneRIF Biological Term Annotations
Set type: biological term
Association: gene-biological term associations from literature-supported statements describing functions of genes
Measurement: association by literature curation

Genes (104):
F11R, F2, SIRPA, ACTR3, MMP2, CD300A, PPBP, CXCR4, CDH5, ST14, MMP9, FASLG, L1CAM, VCAM1, CCL19, CXCL12, ECE1, STAB1, TRIO, TGFB1, EDN1, CD99, CXCR3, CDH2, CD9,
CXCL11, ITGAM, HMGB1, ZAP70, SCG2, ITGAV, VEGFA, ITGB1, PECAM1, INS, NT5E, F2RL1, CCN1, ICAM1, MCAM, LDB2, THY1, DGKA, YWHAZ, ITGB3, CXCR2, CD47, ITGA9, APOA1, IL1B,
PLVAP, ACTR2, VAV1, AKT1, CXCR1, CLCN3, GZMB, ACKR3, RAC1, CNR2, CTNND1, CCL5, ZEB1, EDNRB, CD55, CTNNA1, SPN, APP, IGFALS, ITGAL, CCL21, FLNB, TEK, CLDN5, PRKCQ,
GJA1, CD44, PHF19, CTNNB1, ADAM10, PRKCA, ENG, ERBB2, TNF, CD177, STC1, RHOG, PRKCD, CXCL8, AGT, PLAUR, CCR4, ITGB2, ADAM17, PTK2B, IQGAP1, MTSS1, PTPN1, ALCAM, IL1A,
CCL3, CYSLTR2, SIRPG, HGF

Gene set: transendothelial
